Gene set: KATO III
Species: Homo sapiens
Database: Enrichr library DepMap WG CRISPR Screens Sanger CellLines 2019
Set type: genes whose CRISPR knockout reduces the fitness of a cancer cell line
Resource: https://depmap.org/

Genes (159):
ACIN1, AHCYL1, AP1G1, AP1S2, APC, ARHGEF5, ATP5MF, ATP5PB, ATP6V0E1, BAK1, BIRC6, BORA, BPTF, BTF3, C12orf75, CCNYL1, CD3D, CD46, CDCA5, CDK2, CDK6, CENATAC, CEP192, CHD4, CHP1,
CLINT1, CMC2, CNOT1, COMMD3, COP1, CPSF4, CRAMP1, CST4, CTAGE9, CTNNB1, CYTH1, DDX3X, DDX42, DEFB103A, DMXL1, DROSHA, EEF2KMT, EXT1, EXT2, F9, FAM91A1, FECH, FGFR2, GNG5, GTF2IRD2B,
H2AC18, H2AC19, H2AC20, H2BC18, HEPN1, HLA-B, HUWE1, ID2, IFNA1, IFNA4, IQCB1, ISCA1, ISCA2, KDM5C, KLF5, KRAS, KRT86, KRTAP19-6, KRTAP5-3, LGALS9, MAGEA2, MAGED4, MAGED4B, MAP2K4, MAU2,
MED12, MED23, MED29, METAP1, MGAT4A, NACA, NAMPT, NDC1, NDUFA11, NFE2L3, NFYB, NIPBL, NUP35, PDAP1, PDE7A, PHGR1, PIK3CA, PKN2, PLA2G10, POGLUT2, PPIE, PPP1CA, PPP1R15B, PRAMEF11, PSG3,
PSMC5, PTBP1, RAB10, RAB11A, RAB28, RALBP1, RGPD1, RWDD4, SART1, SCAP, SCARF1, SCGB1C1, SEL1L, SELENOK, SGF29, SIGLEC11, SLC12A7, SNAP23, SNAPIN, SOS1, SOX2, SOX9, SPANXN4, SSX1, SSX5,
STX4, STXBP3, SUGT1, SUPT20H, SUZ12, SVBP, TADA2B, TAF5L, TAS2R10, TFDP1, TM2D2, TRAIP, TRIM49, TRIM64B, TRMT11, TRPM7, TUBG2, TUT7, UBE2H, UGT1A5, ULBP2, UROD, UXS1, VCX, VCX2,
YAP1, YIPF5, ZMAT2, ZNF431, ZNF486, ZNF705G, ZNF85, ZNF98, ZRSR2
